Organism: Bos taurus
Source: Gene Ontology annotations
Aspect: molecular function
Evidence codes: IBA biological aspect of ancestor; IEA electronic annotation

Genes annotated directly (5):
- FGF10: enables, IBA; IEA
- FGF17: enables, IBA; IEA
- FGF18: enables, IBA; IEA
- FGF7: enables, IBA
- FGF8: enables, IBA

GO term: type 2 fibroblast growth factor receptor binding
Binding to a type 2 fibroblast growth factor receptor (FGFR2).
Identifier: GO:0005111
Synonyms: FGFR2 binding; heartless binding
Parent terms: is a fibroblast growth factor receptor binding
